Organism: Homo sapiens
Source: Harmonizome dataset GDSC Cell Line Gene Expression Profiles
Set type: cell line
Association: gene-cell line associations by differential expression of gene across cell lines
Measurement: gene expression by microarray

High expression (335):
VENTX, DNMT3B, GDF3, CSH1, CSHL1, DDX4, UTF1, CSH2, FGF4, SLC25A31, MRS2, NANOG, WDR77, C2CD5, ATP5PO, DNMT3L, ATP12A, L1TD1, HRG, WDHD1, CACNA2D2, NDUFAB1, SLC16A10, GH1, LIM2,
FOXH1, WDR12, ETV3, PRDM14, NMRK2, SLC16A1, DDX43, ATP5PB, LRP4, BRDT, NIF3L1, PRAMEF5, FRAT2, DND1, RNF17, FKBP4, FXN, RBMXL2, GH2, KAT7, GBX2, DPPA4, MRPL15, LEFTY1, NLRP2,
TERF1, OXT, SINHCAF, PHKA1, KCNV2, PRKN, POMC, ZIC3, MAN1C1, MRPL39, TEAD4, TAF7L, MT1G, LIN28A, SUCLA2, PSMA5, SPRED2, MTOR, GPC4, DCTN5, PNMA3, LUZP4, NOCT, EMG1, MT1F,
WBP11, MRPS15, DNM1L, GALNT8, NUP54, AUH, HYAL4, MTMR8, DIAPH2, TFCP2L1, ATPAF2, AKAP3, CREBL2, KATNA1, GUCA1A, EIF4EBP2, AGO1, GP5, PPBPP2, SEPHS1, MRPS11, SHPK, TSPAN6, CLPX, MTM1,
LGI1, UMPS, NDUFA9, GLUD2, LEFTY2, TPSG1, GEMIN4, NDUFA8, SCAF8, BMPR1A, SLC29A1, GIP, MAP2K4, PRODH, KDM4A, NR5A2, ARRB1, MSH2, FSHR, ALPL, PIWIL2, PHB2, NEK3, MT1H, TDRD1,
LAMTOR5, CA4, HESX1, FBXL14, TPST2, ASRGL1, ZNF12, RGCC, ABCG2, ZNF273, ZNF75D, TAF4B, MDN1, DCXR, COPS7A, DDX47, COX10, TIMP4, ORC1, MRPL12, DPEP3, AMT, PDE6G, CDC25A, MKRN1,
PWP2, PDHB, PJA1, GPR19, STRAP, PSMB2, APOC1, F11R, TRIM48, IRGC, LYPLA1, MPP2, CHST12, ELAC2, CMAS, LORICRIN, ERP44, YARS2, METTL16, WIPI2, SLC6A6, TTC19, ATP5PF, G3BP2, LHX5,
NEFH, PIK3R4, FMO5, KNG1, SECISBP2, DOCK1, ZNF384, BCAS2, MED21, CNIH4, CSDE1, SOX30, KCNE5, KLK13, TAF13, AGL, CLDN6, TRH, LSM3, HSPE1, PTPN12, FASTKD1, GLRX3, EPHX3, SERINC5,
PTH1R, SLC25A5, ZMYM1, VSNL1, GTF3C1, KLHL18, ALPG, GNL2, ARID3B, AP2B1, SERPINB9, CHFR, ZNF589, USO1, LDHB, NUTF2, SIRT1, PLAA, ZDHHC4, AIRE, ZFAND6, GTF2E1, GAL, ASH2L, VASH2,
ASXL2, FOXB1, SESN1, SMC6, GOT1, PSORS1C2, M6PR, CLP1, LRP6, WNT3, CYP17A1, CEBPZ, PITPNC1, ZNF80, FAM124B, TCL1B, MAPKAP1, MRPL18, STXBP3, PIWIL1, ETV4, CCND2, OLAH, RAD51AP1, NCBP1,
HIC2, CEPT1, EIF4A1, MAP3K7, NAA35, GLUD1, LPCAT3, NIT2, MRPS35, PRPF38B, OTC, PGM1, KRTAP5-8, ARFGEF1, HNRNPAB, MTNR1B, PEX5, COX7A1, AASS, NRAS, LRRC23, CDCA3, KIAA0232, LIG3, NMBR,
NVL, SAP18, MT1X, UBE2G1, IMP3, POLR3E, TYW1, SULT1B1, MRPL46, RAP2C, KLF11, SURF2, UNC13B, DERA, RASL11B, AIMP2, CCNJ, SARS1, DLGAP5, CYCS, KIAA0509, ADIPOQ, MT1E, HMOX2, LTN1,
UTP11, XPNPEP2, ACOT8, CNNM4, ACHE, LAMC3, GYG1, PSMG1, EIF3K, CTSV, GTF3C3, TM6SF2, GABRB3, ZNF480, SLC35A5, GABARAPL1, KPNA3, UTP6, SNRPD1, MT1M, GP9, CXCL12, TDRD12, APOE, CRISPLD2,
TCP1, BLTP2, RND2, COX7B, CNTN5, CHRNB4, TOMM40, RPL3L, NAA15, KLHL12

Low expression (254):
MACROH2A1, SPOP, DAZAP2, SIAH2, ITPRID2, GLRX2, EHBP1L1, TAPBP, RALGAPA1, SLC39A6, MAPKBP1, ASXL1, BMI1, TMEM106C, PNRC1, WDR45, ANKMY1, RELA, PAM, ERBIN, ORAI2, NABP2, UBE2M, UBE2J1, LANCL1,
FAM13A, NCOA6, NENF, MZF1, DVL1, TBL2, MBNL1, NFIX, LTBP3, AK1, OPTN, VPS39, SH3BP2, CBX6, KIF3A, COMT, SUN2, BCAT2, CAST, ZNF335, PHC2, CHMP2A, INPPL1, PURA, ZNF767P,
TUG1, TUBGCP4, SNX1, MAPK8IP2, KHNYN, ST3GAL4, APC, PDE4D, CCDC92, TM9SF1, PANK4, TP53I3, SLC35E2A, JOSD1, ZNF184, ADAM15, B2M, ARHGEF9, LIPA, ZSWIM8, ZFYVE16, SCMH1, AZI2, ARL6IP5, HDGF,
CNP, GNPAT, MATCAP2, PSME1, TMEM14A, IGL, CAMLG, TMEM87A, ZCCHC2, RNF103, SYNPO, APPBP2, PCLAF, SP3, PDCD2, NCR2, LYL1, ATP10D, VPS13C, TAB1, RFXANK, MON2, CBX4, LPGAT1, MRTFA,
RNF13, PPP3CA, TICAM1, USP33, BTN3A1, MAX, TGM2, AKAP9, TIPARP, USP47, ZNF337, PLD2, PICALM, CDK19, KLF3, ZNF672, UBQLN2, RPS6KA3, TSPO, SLC35A2, JRKL, STX10, CLDN15, NFIB, RPS6KB2,
ZNF506, KIF3B, RSF1, SREK1, PIGH, CD47, NAB1, RING1, LMBRD1, EGLN1, PLA2G4B, ARL15, TP53BP1, LCAT, STOML1, CUL5, VEGFA, MXD3, PIGC, BAD, FZD1, AQP1, DCAF6, ERC1, RAPGEF6,
ZSCAN26, PLP2, SKIC3, KLHL27, S100A6, TLR5, DUSP8, SLC22A5, RTN4, BHLHE41, RALGDS, TXNRD2, TLE5, NAB2, OXR1, INTS3, ZKSCAN4, HCLS1, ERAP1, BTN3A2, HAB1, DHRS4, EID1, DEGS1, ATG12,
POM121, ZFP64, KRT10, CREB3L2, MOAP1, TMUB2, MBNL2, MAN2C1, CDK13, HEY1, PSMB1, UBE2B, TNFAIP2, CDKN2C, BNIP3L, ZNF549, SFXN3, RFX5, MTMR3, HTR1F, CHRNE, TRIM52, BFSP1, MED14, TTBK2,
CYP2W1, PI4KB, ANKZF1, RXRB, ACTR10, PUDP, LAT2, AP3S1, TNS1, DVL3, DPYD, IKBKB, TAP1, HIVEP1, INHA, PLSCR3, BTG1, ERCC1, ASAH1, HDAC7, PMM1, CDK11B, ARID4A, AKAP8, SLC25A37,
GEMIN8, DMXL2, AGPAT3, TGFB1I1, ILKAP, PLXNB1, PSMD9, BIRC2, N4BP2L2, KAZALD1, ZBTB1, SEPTIN2, PRAF2, ACO1, CSTA, NOL3, DHPS, ARID5B, FLT3LG, SIRT6, AHDC1, CALCOCO1, MADCAM1, CREBZF, ACYP1,
NOL12, ASB13, CALCOCO2, EFHC1

Gene list: NEC8
A immortal human testis-derived cell line cell that has the characteristics: Embryonal carcinoma, testis. (Cell Line Ontology, CLO_0051391)
